microRNA set: 12624257
Species: Mus musculus
Database: miEAA, miRBase Pubmed precursor

microRNAs (27):
mmu-mir-10a mmu-mir-128-2 mmu-mir-133b mmu-mir-181a-1 mmu-mir-181a-2 mmu-mir-181b-1 mmu-mir-181b-2 mmu-mir-181c mmu-mir-199a-2 mmu-mir-199b mmu-mir-210 mmu-mir-211 mmu-mir-212 mmu-mir-214 mmu-mir-215 mmu-mir-216a mmu-mir-217 mmu-mir-218-1 mmu-mir-218-2 mmu-mir-219a-1 mmu-mir-219a-2 mmu-mir-221 mmu-mir-222 mmu-mir-223 mmu-mir-7a-1
mmu-mir-7a-2 mmu-mir-7b
